GO term: cytoskeleton
Species: Aspergillus nidulans FGSC A4
Database: Gene Ontology annotations
Description: A cellular structure that forms the internal framework of eukaryotic and prokaryotic cells. The cytoskeleton includes intermediate filaments, microfilaments, microtubules, the microtrabecular lattice, and other structures characterized by a polymeric filamentous nature and long-range order within the cell. The various elements of the cytoskeleton not only serve in the maintenance of cellular shape but also have roles in other cellular functions, including cellular movement, cell division, endocytosis, and movement of organelles.
Identifier: GO:0005856
Parent terms: is a intracellular membraneless organelle
Child terms with annotated genes: septin ring (11); actin cytoskeleton (60); microtubule cytoskeleton (130); cortical cytoskeleton (48); septin cytoskeleton (12); septin collar (2); tubulin complex (3); microtubule bundle (1); polymeric cytoskeletal fiber (49)
Aspect: cellular component
Evidence codes: IBA biological aspect of ancestor; IEA electronic annotation

Genes annotated directly: located in, IEA (41):
- acnA
- AN0641
- ANIA_00140 (actin-related protein 3)
- ANIA_00306 (actin-related protein 2/3 complex subunit 2)
- ANIA_00673 (actin-related protein 2)
- ANIA_01475 (protein clipA)
- ANIA_01953 (actin-related protein ArpA)
- ANIA_02222 (GTPase-activating protein GCS1)
- ANIA_04664 (protein nudN)
- ANIA_04867 (protein gcpC)
- ANIA_04919 (actin-related protein 2/3 complex subunit 5 family protein)
- ANIA_05022 (dynactin subunit 5)
- ANIA_05082 (uncharacterized protein)
- ANIA_05343 (protein kinA)
- ANIA_05797 (inositol polyphosphate kinase VIP1)
- ANIA_06176 (putative tubulin-specific chaperone Rbl2)
- ANIA_06323 (protein nudM)
- ANIA_06617 (GAS2 domain protein)
- ANIA_07289 (twinfilin)
- ANIA_08065 (actin-related protein 2/3 complex subunit 3)
- ANIA_08831 (amphiphysin-like protein RVS161)
- ANIA_10627 (tubulin alpha chain)
- arp6 (actin-related protein arp6)
- benA
- bimC
- cap1
- cap2 (F-actin-capping protein subunit beta)
- eb1 (microtubule-binding protein BIM1)
- kipA (protein kipA)
- klpA
- nudA (dynein heavy chain)
- nudC (protein nudC)
- nudE
- nudF (dynein regulator nudF)
- nudG (dynein light chain nudG)
- pfy1 (profilin)
- stu1
- tubA
- tubB
- tubC
- uncA (kinesin-3 motor protein uncA)

Genes annotated directly: is active in, IBA (11):
ANIA_01156, ANIA_01588, ANIA_03519, ANIA_04193, ANIA_04605, ANIA_05007, ANIA_07139, ANIA_07678, ANIA_08496, ANIA_10226, racA

Further genes annotated to more specific terms (154):
alpA AN1361 ANIA_00143 ANIA_00184 ANIA_00267 ANIA_00281 ANIA_00317 ANIA_00605 ANIA_00655 ANIA_00696 ANIA_00715 ANIA_00837 ANIA_00906 ANIA_00926 ANIA_01005 ANIA_01026 ANIA_01056 ANIA_01093 ANIA_01099 ANIA_01306 ANIA_01309 ANIA_01322 ANIA_01333 ANIA_01398 ANIA_01424
ANIA_01432 ANIA_01462 ANIA_01545 ANIA_01768 ANIA_01912 ANIA_01935 ANIA_02101 ANIA_02128 ANIA_02137 ANIA_02176 ANIA_02247 ANIA_02317 ANIA_02459 ANIA_02511 ANIA_02516 ANIA_02686 ANIA_02756 ANIA_02759 ANIA_02768 ANIA_02773 ANIA_02886 ANIA_02927 ANIA_02965 ANIA_03062 ANIA_03124
ANIA_03185 ANIA_03213 ANIA_03589 ANIA_03691 ANIA_03710 ANIA_03721 ANIA_03724 ANIA_03732 ANIA_03815 ANIA_03931 ANIA_04085 ANIA_04168 ANIA_04417 ANIA_04463 ANIA_04563 ANIA_04596 ANIA_04612 ANIA_04706 ANIA_04917 ANIA_04961 ANIA_04963 ANIA_05116 ANIA_05126 ANIA_05217 ANIA_05327
ANIA_05403 ANIA_05686 ANIA_05735 ANIA_05778 ANIA_05815 ANIA_05873 ANIA_06187 ANIA_06288 ANIA_06341 ANIA_06732 ANIA_06875 ANIA_06914 ANIA_07048 ANIA_07206 ANIA_07544 ANIA_07578 ANIA_07707 ANIA_07760 ANIA_08023 ANIA_08120 ANIA_08244 ANIA_08270 ANIA_08563 ANIA_08698 ANIA_08751
ANIA_08862 ANIA_08874 ANIA_09302 ANIA_09359 ANIA_09413 ANIA_09435 ANIA_09463 ANIA_09467 ANIA_10137 ANIA_10225 ANIA_10288 ANIA_10322 ANIA_10691 ANIA_10714 ANIA_10942 ANIA_10980 ANIA_11104 ANIA_11139 ANIA_11166 ANIA_11344 apsB aspA aspB aspC aspD
aspE bcp1 bimB bimG bud4 camA capA cdc31 cdcA csmA csmB end3 hymA kipB mipA myoA nap1 nimA nimE nimX nudI pan1 plkA rpn8 sac6
sepA spc24 sumO uncB
